GO term: melanin-concentrating hormone activity
Species: Bos taurus
Database: Gene Ontology annotations
Description: The action characteristic of melanin-concentrating hormone, a cyclic peptide hormone that, upon receptor binding, induces melanin aggregation in melanocytes, and is also involved in regulating food intake and energy balance in mammals.
Identifier: GO:0030354
Parent terms: is a hormone activity
Aspect: molecular function
Evidence codes: IEA electronic annotation

Genes annotated directly (1):
- PMCH (pro-melanin concentrating hormone): enables, IEA
